Organism: Homo sapiens
Source: MSigDB 2026.2.Hs, GO biological process

Members (13):
ABCB10, AHSP, ALAS1, ALAS2, AMBP, EIF2AK1, INHA, INHBA, KLF4, LDB1, PRMT1, SLC25A37, SLC6A9

Set: GOBP_HEMOGLOBIN_METABOLIC_PROCESS
hemoglobin metabolic process
Exact source: GO:0020027
